Gene set: deficiencies
Species: Homo sapiens
Database: Harmonizome dataset GeneRIF Biological Term Annotations
Set type: biological term
Association: gene-biological term associations from literature-supported statements describing functions of genes
Measurement: association by literature curation

Genes (90):
- A2M (alpha-2-macroglobulin)
- ACAD9 (acyl-CoA dehydrogenase family member 9)
- ACTN4 (actinin alpha 4)
- ADAMTS13 (ADAM metallopeptidase with thrombospondin type 1 motif 13)
- AHSG (alpha 2-HS glycoprotein)
- BRCA1 (BRCA1 DNA repair associated)
- C4A (complement C4A (Chido/Rodgers blood group))
- C4B (complement C4B (Chido/Rodgers blood group))
- CARD9 (caspase recruitment domain family member 9)
- CD19 (CD19 molecule)
- CD40LG (CD40 ligand)
- CHCHD1 (coiled-coil-helix-coiled-coil-helix domain containing 1)
- CHEK1 (checkpoint kinase 1)
- COG7 (component of oligomeric golgi complex 7)
- CPT1A (carnitine palmitoyltransferase 1A)
- CPT1C (carnitine palmitoyltransferase 1C)
- CYP11A1 (cytochrome P450 family 11 subfamily A member 1)
- DES (desmin)
- DNASE1 (deoxyribonuclease 1)
- DNM1L (dynamin 1L)
- DOCK8 (dedicator of cytokinesis 8)
- DTNBP1 (dystrobrevin binding protein 1)
- ELN (elastin)
- ELP1 (elongator acetyltransferase complex subunit 1)
- ERCC2 (ERCC excision repair 2, TFIIH core complex helicase subunit)
- F2 (coagulation factor II, thrombin)
- FANCA (FA complementation group A)
- FGF10 (fibroblast growth factor 10)
- FH (fumarate hydratase)
- FKRP (fukutin related protein)
- FOXP3 (forkhead box P3)
- G6PD (glucose-6-phosphate dehydrogenase)
- GALC (galactosylceramidase)
- GFM1 (G elongation factor mitochondrial 1)
- GLI2 (GLI family zinc finger 2)
- GNRHR (gonadotropin releasing hormone receptor)
- HPSE (heparanase)
- HTT (huntingtin)
- IRAK4 (interleukin 1 receptor associated kinase 4)
- ITGA2B (integrin subunit alpha 2b)
- ITGB3 (integrin subunit beta 3)
- LIPT1 (lipoyltransferase 1)
- MAPK1 (mitogen-activated protein kinase 1)
- MCPH1 (microcephalin 1)
- MDM2 (MDM2 proto-oncogene)
- MECP2 (methyl-CpG binding protein 2)
- METTL17 (methyltransferase like 17)
- MGAM (maltase-glucoamylase)
- MIR29A (microRNA 29a)
- MIR29C (microRNA 29c)
- MT-ND3 (mitochondrially encoded NADH dehydrogenase 3)
- MTHFR (methylenetetrahydrofolate reductase)
- MYD88 (MYD88 innate immune signal transduction adaptor)
- NADK2 (NAD kinase 2, mitochondrial)
- NAMPT (nicotinamide phosphoribosyltransferase)
- NDUFA1 (NADH:ubiquinone oxidoreductase subunit A1)
- NEB (nebulin)
- NIPSNAP1 (nipsnap homolog 1)
- NIPSNAP2 (nipsnap homolog 2)
- OGG1 (8-oxoguanine DNA glycosylase)
- PDLIM1 (PDZ and LIM domain 1)
- PIGA (phosphatidylinositol glycan anchor biosynthesis class A)
- POLG (DNA polymerase gamma, catalytic subunit)
- PROC (protein C, inactivator of coagulation factors Va and VIIIa)
- PROP1 (PROP paired-like homeobox 1)
- PROS1 (protein S)
- PRPF31 (pre-mRNA processing factor 31)
- PRPF6 (pre-mRNA processing factor 6)
- PRPF8 (pre-mRNA processing factor 8)
- PTEN (phosphatase and tensin homolog)
- RB1 (RB transcriptional corepressor 1)
- SARM1 (sterile alpha and TIR motif containing 1)
- SCARB2 (scavenger receptor class B member 2)
- SERPINC1 (serpin family C member 1)
- SLCO1B1 (solute carrier organic anion transporter family member 1B1)
- SLCO1B3 (solute carrier organic anion transporter family member 1B3)
- SMARCB1 (SWI/SNF related BAF chromatin remodeling complex subunit B1)
- SMPD1 (sphingomyelin phosphodiesterase 1)
- SOD1 (superoxide dismutase 1)
- SORT1 (sortilin 1)
- STAR (steroidogenic acute regulatory protein)
- STAT1 (signal transducer and activator of transcription 1)
- SULF1 (sulfatase 1)
- SUMF1 (sulfatase modifying factor 1)
- SYNJ1 (synaptojanin 1)
- TLR3 (toll like receptor 3)
- TNFRSF13B (TNF receptor superfamily member 13B)
- TNFRSF4 (TNF receptor superfamily member 4)
- TP53 (tumor protein p53)
- UNC93B1 (unc-93B1 regulator of TLR signaling)
